autosomal dominant intellectual developmental disorder 74
Drosophila melanogaster, Alliance of Genome Resources disease annotations

An autosomal dominant intellectual developmental disorder characterized by global developmental delay, including delay of gross and fine motor skills and speech delay, and variable subtle dysmorphic facial features that has material basis in heterozygous mutation in the HNRNPC gene on chromosome 14q11.

Identifier: DOID:0061047
Synonyms: MRD74
Parent terms: is a autosomal dominant intellectual developmental disorder
Evidence codes: IEA electronic annotation

Associated genes (1):
- CG42458 (uncharacterized protein): implicated via orthology, IEA based on HNRNPC (Hsa)
